Gene list: Chronic urticaria
Species: Homo sapiens
Database: Enrichr library DisGeNET
Set type: genes associated with a disease
Resource: https://www.disgenet.org

Genes (22):
- ACE (angiotensin I converting enzyme)
- ARSA (arylsulfatase A)
- CD63 (CD63 molecule)
- CRH (corticotropin releasing hormone)
- CRHR1 (corticotropin releasing hormone receptor 1)
- CRISPLD2 (cysteine rich secretory protein LCCL domain containing 2)
- HDC (histidine decarboxylase)
- HLA-DRB1 (major histocompatibility complex, class II, DR beta 1)
- HNMT (histamine N-methyltransferase)
- IGHE (immunoglobulin heavy constant epsilon)
- IGHG3 (immunoglobulin heavy constant gamma 3 (G3m marker))
- IL17A (interleukin 17A)
- LINC02210-CRHR1 (LINC02210-CRHR1 readthrough)
- MRGPRX2 (MAS related GPR family member X2)
- NTS (neurotensin)
- NTSR1 (neurotensin receptor 1)
- PTGDR2 (prostaglandin D2 receptor 2)
- SERPINA1 (serpin family A member 1)
- SERPING1 (serpin family G member 1)
- TAC1 (tachykinin precursor 1)
- TFIP11 (tuftelin interacting protein 11)
- VIP (vasoactive intestinal peptide)
